Organism: Homo sapiens
Source: Rat Genome Database disease ontology annotations
Evidence codes: IAGP association of genotype and phenotype

Genes annotated directly (1):
- NSD2 (nuclear receptor binding SET domain protein 2): IAGP from ClinVar PMID:23823660

Disease: Congenital Macroglossia
Identifier: DOID:9005078
Synonyms: Enlarged tongue; Giant tongue
Parent terms: is a Macroglossia
